Organism: Rattus norvegicus
Source: miEAA, GO Annotations indirect mature

microRNAs (2):
rno-miR-21-5p rno-miR-1-3p

microRNA set: T cell activation (GO:0042110)
